Organism: Mus musculus
Source: Alliance of Genome Resources curated wild-type expression
Aspect: anatomical structure

Genes expressed here (131):
- Acan (aggrecan): (TS21, RNA in situ) PMID:10631182
- Adra2a (adrenergic receptor, alpha 2a): (TS22, RNA in situ) PMID:9415717
- Aldh1a2 (aldehyde dehydrogenase family 1, subfamily A2): (TS25, RNA in situ) PMID:9106168; (TS22, RNA in situ) PMID:25861444
- Arsi (arylsulfatase i): (TS22, RNA in situ) PMID:20503373
- Aspn (asporin): (TS23, RNA in situ) PMID:11152695
- Bambi (BMP and activin membrane-bound inhibitor): (TS23, RNA in situ) PMID:11165491; (TS22, RNA in situ) PMID:11165491
- Bcl2 (B cell leukemia/lymphoma 2): (TS21, immunohistochemistry) PMID:8030757
- Bmp2 (bone morphogenetic protein 2): (TS22, RNA in situ) PMID:15342482
- Bmp7 (bone morphogenetic protein 7): (TS21, RNA in situ) PMID:15342482
- Ccn1 (cellular communication network factor 1): (TS21, immunohistochemistry) PMID:9441684
- Cd44 (CD44 antigen): (TS26, RNA in situ) PMID:15371327; (TS23, RNA in situ) PMID:15371327
- Cdh5 (cadherin 5): (TS21, RNA in situ) PMID:30225906; (TS22, RNA in situ) PMID:30225906; 1 more
- Cep164 (centrosomal protein 164): (TS20, knock-in reporter) PMID:31990917
- Chrd (chordin): (TS23, RNA in situ) PMID:15371327
- Chuk (conserved helix-loop-helix ubiquitous kinase): (TS21, RNA in situ) PMID:10195896
- Col10a1 (collagen, type X, alpha 1): (TS23, RNA in situ) PMID:15371327; (TS26, RNA in situ) PMID:15371327
- Col2a1 (collagen, type II, alpha 1): (TS20, RNA in situ) PMID:12198547; (TS20, RNA in situ) PMID:16169709; 3 more
- Crim1 (cysteine rich transmembrane BMP regulator 1): (TS20, knock-in reporter) PMID:17106887
- Ctbp1 (C-terminal binding protein 1): (TS20, RNA in situ) PMID:10567582
- Ctbp2 (C-terminal binding protein 2): (TS20, RNA in situ) PMID:10567582
- Cux2 (cut-like homeobox 2): (TS20, RNA in situ) PMID:12971989
- Cxcl12 (C-X-C motif chemokine ligand 12): (TS21, RNA in situ) PMID:21038449
- Cxcl14 (C-X-C motif chemokine ligand 14): (TS21, RNA in situ) PMID:21038449
- Cyp26b1 (cytochrome P450, family 26, subfamily b, polypeptide 1): (TS21, RNA in situ) PMID:25861444; (TS20, RNA in situ) PMID:23553814; 2 more
- Daam1 (dishevelled associated activator of morphogenesis 1): (TS22, RNA in situ) PMID:15533824
- Daam2 (dishevelled associated activator of morphogenesis 2): (TS20, RNA in situ) PMID:15533824; (TS22, RNA in situ) PMID:15533824
- Dach1 (dachshund family transcription factor 1): (TS21, RNA in situ) PMID:10502109
- Dusp6 (dual specificity phosphatase 6): (TS21, RNA in situ) PMID:11960712; (TS22, RNA in situ) PMID:11960712
- Elavl1 (ELAV like RNA binding protein 1): (TS21, immunohistochemistry) PMID:26853752
- En1 (engrailed 1): (TS22, knock-in reporter) PMID:9463360
- Enpp2 (ectonucleotide pyrophosphatase/phosphodiesterase 2): (TS23, RNA in situ) PMID:15371327; (TS26, RNA in situ) PMID:15371327
- Eogt (EGF domain specific O-linked N-acetylglucosamine transferase): (TS20, RNA in situ) PMID:23522784
- Eomes (eomesodermin): (TS22, RNA in situ) PMID:10407135
- Fam181b (family with sequence similarity 181, member B): (TS21, RNA in situ) PMID:26407640; (TS22, RNA in situ) PMID:26407640
- Fbn2 (fibrillin 2): (TS22, immunohistochemistry) PMID:29352963
- Fgf20 (fibroblast growth factor 20): (TS20, RNA in situ) PMID:11900978
- Fgf8 (fibroblast growth factor 8): (TS21, RNA in situ) PMID:20962035
- Flnb (filamin, beta): (TS21, knock-in reporter) PMID:17635842
- Fn1 (fibronectin 1): (TS22, immunohistochemistry) PMID:29352963
- Foxj3 (forkhead box J3): (TS20, RNA in situ) PMID:15366017
- Foxl2 (forkhead box L2): (TS22, immunohistochemistry) PMID:26134413
- Foxp1 (forkhead box P1): (TS20, RNA in situ) PMID:15944189; (TS21, RNA in situ) PMID:15944189
- Gdf5 (growth differentiation factor 5): (TS20, RNA in situ) PMID:28169396; (TS23, RNA in situ) PMID:11476582; 6 more
- Gdf6 (growth differentiation factor 6): (TS23, RNA in situ) PMID:12606286
- Gdf7 (growth differentiation factor 7): (TS22, RNA in situ) PMID:12606286
- Gjb6 (gap junction protein, beta 6): (TS23, immunohistochemistry) PMID:23219093
- Gli1 (GLI-Kruppel family member GLI1): (TS20, RNA in situ) PMID:16207730
- Gli3 (GLI-Kruppel family member GLI3): (TS21, RNA in situ) PMID:1289066
- Glis3 (GLIS family zinc finger 3): (TS22, RNA in situ) PMID:14500813
- Hhip (Hedgehog-interacting protein): (TS21, RNA in situ) PMID:16059910; (TS20, RNA in situ) PMID:16059910
- Hic1 (hypermethylated in cancer 1): (TS23, knock-in reporter) PMID:21309068
- Hoxa13 (homeobox A13): (TS22, RNA in situ) PMID:15342482; (TS22, RNA in situ) PMID:20034107
- Hoxc12 (homeobox C12): (TS22, RNA in situ) PMID:33199643
- Hoxc13 (homeobox C13): (TS22, RNA in situ) PMID:33199643; (TS23, RT-PCR) PMID:33199643
- Hoxd10 (homeobox D10): (TS22, RNA in situ) PMID:2569970
- Hs6st1 (heparan sulfate 6-O-sulfotransferase 1): (TS22, RNA in situ) PMID:15499561
- Id1 (inhibitor of DNA binding 1, HLH protein): (TS24, RNA in situ) PMID:8922523
- Id2 (inhibitor of DNA binding 2): (TS24, RNA in situ) PMID:8922523
- Id3 (inhibitor of DNA binding 3): (TS24, RNA in situ) PMID:8922523
- Id4 (inhibitor of DNA binding 4): (TS24, RNA in situ) PMID:8922523
- Igf1 (insulin-like growth factor 1): (TS22, RNA in situ) PMID:10926090
- Ihh (Indian hedgehog): (TS21, RNA in situ) PMID:9152005; (TS22, RNA in situ) PMID:11118883
- Inhba (inhibin beta-A): (TS24, RNA in situ) PMID:15963767; (TS22, RNA in situ) PMID:15963767
- Irx1 (Iroquois homeobox 1): (TS20, RNA in situ) PMID:20408909; (TS20, RNA in situ) PMID:11472848
- Irx2 (Iroquois homeobox 2): (TS22, RNA in situ) PMID:11472848; (TS20, RNA in situ) PMID:20408909
- Irx3 (Iroquois related homeobox 3): (TS22, RNA in situ) PMID:20408909; (TS21, RNA in situ) PMID:20408909
- Irx4 (Iroquois homeobox 4): (TS22, RNA in situ) PMID:20408909
- Irx5 (Iroquois homeobox 5): (TS21, RNA in situ) PMID:20408909; (TS22, RNA in situ) PMID:20408909
- Lgr5 (leucine rich repeat containing G protein coupled receptor 5): (TS20, RNA in situ) PMID:9920770
- Lmx1b (LIM homeobox transcription factor 1 beta): (TS23, RNA in situ) PMID:15183306; (TS22, RNA in situ) PMID:15183306; 2 more
- Lpar1 (lysophosphatidic acid receptor 1): (TS20, RNA in situ) PMID:18924241
- Lpar4 (lysophosphatidic acid receptor 4): (TS20, RNA in situ) PMID:18924241
- Mab21l2 (mab-21-like 2): (TS21, RNA in situ) PMID:10495284; (TS20, RNA in situ) PMID:10495284
- Mecom (MDS1 and EVI1 complex locus): (TS22, RNA in situ) PMID:34995520; (TS21, RNA in situ) PMID:34995520
- Mecp2 (methyl CpG binding protein 2): (TS22, RNA in situ) PMID:15780747
- Meox2 (mesenchyme homeobox 2): (TS20, RNA in situ) PMID:9118475
- Met (met proto-oncogene, receptor tyrosine kinase): (TS20, RNA in situ) PMID:11061428
- Mir455 (microRNA 455): (TS22, RNA in situ) PMID:26474644
- Mir484 (microRNA 484): (TS22, RNA in situ) PMID:27378146
- Mks1 (MKS transition zone complex subunit 1): (TS23, RNA in situ) PMID:16415886
- Mmp17 (matrix metallopeptidase 17): (TS20, knock-in reporter) PMID:28926609
- Msx1 (msh homeobox 1): (TS25, RNA in situ) PMID:11476582
- Naip1 (NLR family, apoptosis inhibitory protein 1): (TS20, RNA in situ) PMID:11930148
- Nedd4 (neural precursor cell expressed, developmentally down-regulated 4): (TS22, RNA in situ) PMID:10842081
- Nkx3-2 (NK3 homeobox 2): (TS22, RNA in situ) PMID:9256352
- Nog (noggin): (TS23, RNA in situ) PMID:15371327
- Ntmt2 (N-terminal Xaa-Pro-Lys N-methyltransferase 2): (TS20, RNA in situ) PMID:39349721
- Ofd1 (OFD1, centriole and centriolar satellite protein): (TS24, RNA in situ) PMID:20920500
- Papss2 (3'-phosphoadenosine 5'-phosphosulfate synthase 2): (TS21, RNA in situ) PMID:15944189; (TS20, RNA in situ) PMID:15944189; 1 more
- Pimreg (PICALM interacting mitotic regulator): (TS22, RNA in situ) PMID:19383357; (TS21, RNA in situ) PMID:19383357
- Plagl1 (pleiomorphic adenoma gene-like 1): (TS20, RNA in situ) PMID:11578877
- Plpp3 (phospholipid phosphatase 3): (TS21, knock-in reporter) PMID:19123136
- Prdm1 (PR domain containing 1, with ZNF domain): (TS26, immunohistochemistry) PMID:12204275
- Ptch1 (patched 1): (TS20, RNA in situ) PMID:18957550; (TS21, RNA in situ) PMID:18957550
- Rara (retinoic acid receptor, alpha): (TS22, RNA in situ) PMID:2556642
- Rarb (retinoic acid receptor, beta): (TS22, RNA in situ) PMID:25861444
- Rarg (retinoic acid receptor, gamma): (TS22, RNA in situ) PMID:2556642
- Rdh10 (retinol dehydrogenase 10 (all-trans)): (TS22, RNA in situ) PMID:25861444
- Rspo3 (R-spondin 3): (TS20, RNA in situ) PMID:17035101
- Rspo4 (R-spondin 4): (TS23, RNA in situ) PMID:17041604
- Runx2 (runt related transcription factor 2): (TS21, knock-in reporter) PMID:10072783; (TS23, RNA in situ) PMID:15371327; 2 more
- Sall1 (spalt like transcription factor 1): (TS23, RNA in situ) PMID:21267068
- Scx (scleraxis scleraxis bHLH transcription factor): (TS26, RNA in situ) PMID:15371327; (TS21, RNA in situ) PMID:30225906; 8 more
- Sema3a (sema domain, immunoglobulin domain (Ig), short basic domain, secreted, (semaphorin) 3A): (TS20, RNA in situ) PMID:28555754; (TS21, RNA in situ) PMID:28555754
- Septin2 (septin 2): (TS21, RNA in situ) PMID:16059910; (TS20, RNA in situ) PMID:16059910
- Sfrp2 (secreted frizzled-related protein 2): (TS20, RNA in situ) PMID:9853965; (TS23, RNA in situ) PMID:18729207
- Slc10a7 (solute carrier family 10 (sodium/bile acid cotransporter family), member 7): (TS28, RNA in situ) PMID:30082715
- Slit3 (slit guidance ligand 3): (TS21, RNA in situ) PMID:10349621; (TS20, RNA in situ) PMID:10349621
- Smad1 (SMAD family member 1): (TS21, immunohistochemistry) PMID:33217406; (TS20, immunohistochemistry) PMID:33217406
- Smad5 (SMAD family member 5): (TS20, immunohistochemistry) PMID:33217406; (TS21, immunohistochemistry) PMID:33217406
- Sost (sclerostin): (TS22, knock-in reporter) PMID:23994639
- Sostdc1 (sclerostin domain containing 1): (TS21, knock-in reporter) PMID:23994639; (TS22, knock-in reporter) PMID:23994639
- Sox9 (SRY (sex determining region Y)-box 9): (TS20, RNA in situ) PMID:16169709; (TS20, RNA in situ) PMID:10631182; 4 more
- Spry1 (sprouty RTK signaling antagonist 1): (TS22, RNA in situ) PMID:19384958
- Spry2 (sprouty RTK signaling antagonist 2): (TS22, RNA in situ) PMID:19384958
- Sulf1 (sulfatase 1): (TS24, RNA in situ) PMID:18213582; (TS22, RNA in situ) PMID:18213582; 1 more
- Sulf2 (sulfatase 2): (TS22, RNA in situ) PMID:20503373
- Tgfbr2 (transforming growth factor, beta receptor II): (TS23, RNA in situ) PMID:8541216
- Tppp3 (tubulin polymerization-promoting protein family member 3): (TS26, RNA in situ) PMID:19235716; (TS25, RNA in situ) PMID:19235716; 1 more
- Trp63 (transformation related protein 63): (TS23, immunohistochemistry) PMID:23219093
- Twist2 (twist basic helix-loop-helix transcription factor 2): (TS21, RNA in situ) PMID:7589808
- Ucma (upper zone of growth plate and cartilage matrix associated): (TS26, RNA in situ) PMID:17707622; (TS24, RNA in situ) PMID:17707622
- Unc5b (unc-5 netrin receptor B): (TS22, RNA in situ) PMID:12351186
- Vangl2 (VANGL planar cell polarity 2): (TS20, RNA in situ) PMID:23913870
- Vcan (versican): (TS21, immunohistochemistry) PMID:29222454
- Wif1 (Wnt inhibitory factor 1): (TS23, RNA in situ) PMID:19185060
- Wnt4 (WNT family member 4): (TS23, RNA in situ) PMID:18729207
- Wnt5a (WNT family member 5A): (TS22, RNA in situ) PMID:10021340; (TS20, RNA in situ) PMID:23913870
- Wnt9a (WNT family member 9A): (TS23, RNA in situ) PMID:18729207; (TS23, RNA in situ) PMID:15371327
- Zfp157 (zinc finger protein 157): (TS24, knock-in reporter) PMID:23315963
- Zfp704 (zinc finger protein 704): (TS22, knock-in reporter) PMID:17693064

Further genes annotated to more specific terms (168):
Hoxd12, Slit2, Ano6, Col9a1, Peli2, Itm2a, Pth1r, Bmpr1b, Ofcc1, Glis1, Esr1, Col8a1, Spmip6, Igfbp3, Por, Corin, Haus4, Ccn2, Hoxd11, Jun, Wnt6, Gli2, Bnip3, Has2, 9530018H14Rik,
Dcx, Foxp2, Pcsk5, Runx3, Fgf7, E330013P04Rik, Tcam1, Pou3f3, Angptl1, Unc5c, Cytl1, Fibin, Myo10, Itpr3, Zfp469, Podn, Ano5, Dlk1, Zfp422, Ltv1, Foxc2, Extl1, Stc1, Ntm, Tgif2,
Bmp6, Cdon, Pcna, Foxf2, Col27a1, Stard3nl, Pcdha, Tbx15, Rian, Mn1, Zfp185, Cenps, Zim1, Galnt5, Tmem50b, Tcf7l2, Cspg4, Sox11, Marchf2, Chrdl1, Crispld1, Ism1, Tmc5, Fgfr1, Robo1,
Acot6, Ssr1, Boc, Bcl9l, Robo2, Lhx9, Igf2, Kmt2c, Nes, Slc38a2, Mmp9, Loxl3, Htra3, Nedd9, Pappa, Utrn, Dvl2, Eya4, Emp3, Tead3, Sec16b, Epha2, Camkv, Msx2, Wnt10b,
Serinc5, Gas1, Jdp2, Acvr1, Igfbp5, Tnmd, Stra6, Ntn1, Sned1, Tbx2, Dip2a, Sp6, Six1, Wwp2, Nell2, Erg, Il16, Prrx1, Cpxm1, Ccn3, Synpo, Caly, Adam12, Tox, Cthrc1,
Krt14, Bcat1, Trmt10c, Fmod, Hoxd13, Ssc5d, Axin2, Tmem97, Ndrg2, Bmp4, Tgfbi, Wscd2, Fgfr2, Wnt11, Pcsk6, Dbx2, Rab28, Foxc1, Tut7, Mir140, Myb, Prickle1, Slc38a6, Foxq1, Wnt5b,
Pkd2, Trps1, Tshz1, Thsd7a, Kera, Appl2, Lars1, Ecm1, Spred2, Unc5d, Slc27a1, Frzb, Serpine2, Rprm, Igf1r, H2-T22, Fgfrl1, Btbd3

Structure: forelimb digit
Identifier: EMAPA:32642
Parent terms: is a limb digit; part of hand
Child terms with annotated genes: forelimb digit 1 (75); forelimb digit 2 (99); forelimb digit 3 (94); forelimb digit 4 (53); forelimb digit 5 (38); forelimb phalanx pre-cartilage condensation (13); forelimb digit mesenchyme (113); forelimb digit epithelium (8); forelimb digit skin (4); forelimb phalanx (76); forelimb phalanx cartilage condensation (20); metacarpus cartilage condensation (15); metacarpus pre-cartilage condensation (13); forelimb nail (1); forelimb interphalangeal joint (19)
